regulation of synapse structural plasticity
Xenopus tropicalis, Gene Ontology annotations

Any process that modulates the frequency, rate or extent of synapse structural plasticity. Synapse structural plasticity is a type of cytoskeletal remodeling; this remodeling is induced by stimuli that can lead to long term potentiation and it can be activity-dependent or -independent. Examples of cytoskeletal changes include the formation of new spines and increase in spine size; this can be accompanied by the insertion of greater numbers of glutamate (or other neurotransmitter) receptors into the post-synaptic membrane.

Identifier: GO:0051823
Synonyms: regulation of synaptic structural plasticity
Parent terms: is a regulation of synapse organization
Aspect: biological process
Evidence codes: ISS sequence or structural similarity

Genes annotated directly (1):
- ctnna2 (catenin alpha 2): acts upstream of or within, ISS
